# Septum transversumal cell(STC), Fetal liver

Organism: Homo sapiens
Source: CellMarker 2.0
Tissue: Fetal liver
Condition: normal

Marker genes (2):
- PDGFRA (platelet derived growth factor receptor alpha): experiment (PMID 32690901)
- NCAM1 (neural cell adhesion molecule 1): experiment (PMID 32690901)

Papers: Comparative analysis of cell lineage differentiation during hepatogenesis in humans and mice at the single-cell transcriptome level. Cell research 2020 (PMID 32690901)
